Organism: Homo sapiens
Source: Rat Genome Database disease ontology annotations
Evidence codes: ISO sequence orthology

Genes annotated directly (1):
- SERPINE1 (serpin family E member 1): ISO PMID:18182560

Disease: Acquired Protein C Deficiency
Identifier: DOID:9003841
Parent terms: is a protein C deficiency
